# phenylalanyl-tRNA aminoacylation

Organism: Drosophila melanogaster
Source: Gene Ontology annotations
Aspect: biological process
Evidence codes: IBA biological aspect of ancestor; IDA direct assay; IEA electronic annotation; IMP mutant phenotype; ISS sequence or structural similarity; TAS traceable author statement

The process of coupling phenylalanine to phenylalanyl-tRNA, catalyzed by phenylalanyl-tRNA synthetase. The phenylalanyl-tRNA synthetase is a class-II synthetase. However, unlike other class II enzymes, The activated amino acid is transferred to the 2'-OH group of a phenylalanine-accepting tRNA. The 2'-O-aminoacyl-tRNA will ultimately migrate to the 3' position via transesterification.

Genes annotated directly (3):
- alpha-PheRS (Phenylalanyl-tRNA synthetase, alpha-subunit): involved in, IDA PMID:25427601; IMP PMID:25427601; TAS PMID:26761199; IEA; 1 more
- beta-PheRS (Phenylalanyl-tRNA synthetase, beta-subunit): involved in, IDA PMID:25427601; TAS PMID:26761199; IEA; IBA
- PheRS-m (Phenylalanyl-tRNA synthetase, mitochondrial): involved in, TAS PMID:26761199; IMP PMID:34878141; IEA; ISS; 2 more

Identifier: GO:0006432
Parent terms: is a tRNA aminoacylation for protein translation
